MP_ABNORMAL_STAPES_CRUS_MORPHOLGY
Mus musculus, MSigDB 2026.2.Mm, Mammalian Phenotype Ontology

any structural anomaly of either of the two (anterior and posterior) limbs of the stapes that pass from the head to the base or footplate; in mice, the anterior crus is curved and the posterior crus is more straight whereas in humans, the anterior crus is more straight than the posterior crus

Exact source: MP:0030407

Members (5):
- Chd7 (chromodomain helicase DNA binding protein 7)
- Fgfr1 (fibroblast growth factor receptor 1)
- Pax8 (paired box 8)
- Pou3f4 (POU domain, class 3, transcription factor 4)
- Prrx1 (paired related homeobox 1)
